Organism: Homo sapiens
Source: Enrichr library Rare Diseases AutoRIF Gene Lists
Set type: genes associated with a disease
Resource: https://amp.pharm.mssm.edu/geneshot/

Genes (11):
BRAF, FGFR1, FRS2, GNAQ, HMGA2, KIAA1549, KRAS, MALL, MTOR, NES, NF1

Set: Encephalocraniocutaneous lipomatosis
